Gene list: pulmonary hypoplasia
Species: Homo sapiens
Database: Harmonizome dataset HPO Gene-Disease Associations
Link: http://compbio.charite.de/hpoweb/showterm?id=HP:0002089
Set type: phenotype
Association: gene-phenotype associations by mapping disease genes to disease phenotypes
Measurement: association by data aggregation

Genes (51):
- RARB (retinoic acid receptor beta)
- FAM20C (FAM20C golgi associated secretory pathway kinase)
- FGF20 (fibroblast growth factor 20)
- AGTR1 (angiotensin II receptor type 1)
- SLC26A2 (solute carrier family 26 member 2)
- GRIP1 (glutamate receptor interacting protein 1)
- LTBP4 (latent transforming growth factor beta binding protein 4)
- NEK8 (NIMA related kinase 8)
- NSDHL (NAD(P) dependent 3-beta-hydroxysteroid dehydrogenase NSDHL)
- WNT3 (Wnt family member 3)
- INVS (inversin)
- WDR35 (WD repeat domain 35)
- AARS2 (alanyl-tRNA synthetase 2, mitochondrial)
- REN (renin)
- CHRND (cholinergic receptor nicotinic delta subunit)
- PEX1 (peroxisomal biogenesis factor 1)
- BMPER (BMP binding endothelial regulator)
- MKKS (MKKS centrosomal shuttling protein)
- DHCR7 (7-dehydrocholesterol reductase)
- LIFR (LIF receptor subunit alpha)
- NAA10 (N-alpha-acetyltransferase 10, NatA catalytic subunit)
- ATP5F1A (ATP synthase F1 subunit alpha)
- CHRNA1 (cholinergic receptor nicotinic alpha 1 subunit)
- ITGA8 (integrin subunit alpha 8)
- LMNA (lamin A/C)
- ZMPSTE24 (zinc metallopeptidase STE24)
- PIEZO2 (piezo type mechanosensitive ion channel component 2)
- NPHP3 (nephrocystin 3)
- LBR (lamin B receptor)
- DYNC2I1 (dynein 2 intermediate chain 1)
- AGT (angiotensinogen)
- RAPSN (receptor associated protein of the synapse)
- ETFB (electron transfer flavoprotein subunit beta)
- FREM2 (FRAS1 related extracellular matrix 2)
- ACE (angiotensin I converting enzyme)
- PAX2 (paired box 2)
- KAT6B (lysine acetyltransferase 6B)
- PKHD1 (PKHD1 ciliary IPT domain containing fibrocystin/polyductin)
- CSPP1 (centrosome and spindle pole associated protein 1)
- HSPG2 (heparan sulfate proteoglycan 2)
- CHRNG (cholinergic receptor nicotinic gamma subunit)
- NEK1 (NIMA related kinase 1)
- GLE1 (GLE1 RNA export mediator)
- DOK7 (docking protein 7)
- FRAS1 (Fraser extracellular matrix complex subunit 1)
- ETFA (electron transfer flavoprotein subunit alpha)
- RET (ret proto-oncogene)
- MKS1 (MKS transition zone complex subunit 1)
- PHGDH (phosphoglycerate dehydrogenase)
- ETFDH (electron transfer flavoprotein dehydrogenase)
- STRA6 (signaling receptor and transporter of retinol STRA6)
